Organism: Danio rerio
Source: Gene Ontology annotations
Aspect: biological process
Evidence codes: IMP mutant phenotype

Genes annotated directly (6):
- jupa (junction plakoglobin a): acts upstream of or within, IMP PMID:19101534
- klf2a (KLF transcription factor 2a): acts upstream of or within, IMP PMID:27221222
- rad21a (RAD21 cohesin complex component a): acts upstream of or within, IMP PMID:26420840
- itgb1a (integrin subunit beta 1a): acts upstream of or within, IMP PMID:30635353
- si:ch73-105b23.6 (si:ch73-105b23.6): acts upstream of or within, IMP PMID:35727948
- krit1 (KRIT1 ankyrin repeat containing): acts upstream of or within, IMP PMID:29364115

Further genes annotated to more specific terms (7):
tbx5a, cemip2, dchs1a, gata2a, hace1, dchs1b, pdlim7

GO term: atrioventricular valve morphogenesis
The process in which the structure of the atrioventricular valve is generated and organized.
Identifier: GO:0003181
Synonyms: AV valve morphogenesis
Parent terms: is a heart valve morphogenesis; part of atrioventricular valve development
Child terms with annotated genes: mitral valve morphogenesis (2); atrioventricular valve formation (5)
